Relations of Homo sapiens PCGF6 in curated interaction databases, through Pathway Commons

PCGF6 interacts with ADNP (BioGRID) [PMID 24981860]; ANK2 (IntAct) [PMID 26496610]; APBB1 (BioGRID) [PMID 26186194]; ARG1 (IntAct/BioGRID) [PMID 27705803]; ATN1 (DIP) [PMID 25519132]; AUTS2 (IntAct/DIP/BioGRID) [PMID 25519132, 27705803, 28514442, 33961781]; BCOR (BioGRID) [PMID 24981860]; BCORL1 (IntAct/BioGRID) [PMID 24981860, 28514442, 33961781]; BMI1 (BioGRID) [PMID 12167161, 24981860]; CARD8 (IntAct/BioGRID) [PMID 28514442, 33961781]; CBX1 (IntAct/BioGRID) [PMID 24981860, 27705803, 28514442, 33961781, 36129980]; CBX2 (BioGRID) [PMID 24981860]; CBX3 (IntAct/BioGRID) [PMID 12004135, 22325352, 24981860, 27705803, 28514442, 33961781]; CBX4 (IntAct/BioGRID) [PMID 21282530, 27705803, 28514442, 33961781]; CBX5 (IntAct/BioGRID) [PMID 27705803]; CBX6 (IntAct/BioGRID) [PMID 21282530]; CBX7 (IntAct/BioGRID) [PMID 19636380, 21282530, 26186194, 27705803, 28514442, 33961781]; CBX8 (IntAct/BioGRID) [PMID 21282530, 24981860, 27705803, 28514442, 33961781]; CCT2 (IntAct/BioGRID) [PMID 27705803]; CCT3 (IntAct/BioGRID) [PMID 27705803]; CCT4 (IntAct/BioGRID) [PMID 27705803]; CCT5 (IntAct/BioGRID) [PMID 27705803]; CCT6A (IntAct/BioGRID) [PMID 27705803]; CCT7 (IntAct/BioGRID) [PMID 27705803]; CCT8 (IntAct/BioGRID) [PMID 27705803].
PCGF6 interacts with CDC42 (IntAct) [PMID 21311754]; CDCA5 (BioGRID) [PMID 31010829]; CDK12 (BioGRID) [PMID 36736316]; CDK7 (IntAct/BioGRID/HPRD) [PMID 12167161, 29568061]; CEP170B (BioGRID) [PMID 26186194]; CEP78 (BioGRID) [PMID 26186194]; CHAF1A (BioGRID) [PMID 24981860]; CHAF1B (BioGRID) [PMID 24981860]; CHAMP1 (BioGRID) [PMID 24981860]; CHD4 (BioGRID) [PMID 24981860]; CIC (BioGRID) [PMID 29844126]; CNOT9 (BioGRID) [PMID 29395067]; CORO6 (IntAct/BioGRID) [PMID 28514442, 33961781]; CRYBG2 (BioGRID) [PMID 33961781]; CSNK2A1 (IntAct/DIP/BioGRID) [PMID 20543829, 25519132, 28514442, 33961781, 35271311]; CSNK2A2 (IntAct/DIP/BioGRID) [PMID 24981860, 25519132, 28514442, 33961781, 35271311]; CSNK2B (IntAct/DIP/BioGRID) [PMID 20543829, 25519132, 28514442]; DCAF7 (IntAct/DIP/BioGRID) [PMID 20543829, 25519132, 27705803]; DDX51 (BioGRID) [PMID 26186194]; DNAJB1 (BioGRID) [PMID 33957083]; DNAJC17 (BioGRID) [PMID 33957083]; DSN1 (BioGRID) [PMID 24981860]; E2F1 (BioGRID) [PMID 24981860]; E2F2 (BioGRID) [PMID 24981860]; E2F3 (BioGRID) [PMID 24981860].
PCGF6 interacts with E2F4 (BioGRID) [PMID 24981860]; E2F5 (BioGRID) [PMID 24981860]; E2F6 (IntAct/BioGRID/HPRD) [PMID 11171983, 22325352, 24981860, 26186194, 27705803, 28514442 and 1 more]; EED (BioGRID) [PMID 24457600]; EFL1 (BioGRID) [PMID 26186194]; EIF2B2 (BioGRID) [PMID 21516116]; ELAVL1 (BioGRID) [PMID 19322201]; ELF1 (IntAct/BioGRID) [PMID 35140242]; ELF4 (IntAct/BioGRID) [PMID 35140242]; ELK3 (IntAct/BioGRID) [PMID 35140242]; ELP3 (BioGRID) [PMID 26186194]; EP300 (DIP) [PMID 25519132]; FBRS (IntAct/DIP/BioGRID) [PMID 24981860, 25519132, 27705803, 28514442, 33961781]; FBRSL1 (IntAct/BioGRID) [PMID 27705803]; FOSB (BioGRID) [PMID 33961781]; FTL (BioGRID) [PMID 33961781]; GDPD3 (BioGRID) [PMID 33961781]; H3-3A (BioGRID) [PMID 36089195]; H3-3B (BioGRID) [PMID 36089195]; H3-4 (BioGRID) [PMID 20850016]; H3C1 (IntAct/BioGRID) [PMID 29568061, 36089195]; H3C10 (IntAct/BioGRID) [PMID 29568061, 36089195]; H3C11 (IntAct/BioGRID) [PMID 29568061, 36089195]; H3C12 (IntAct/BioGRID) [PMID 29568061, 36089195]; H3C2 (IntAct/BioGRID) [PMID 29568061, 36089195].
PCGF6 interacts with H3C3 (IntAct/BioGRID) [PMID 29568061, 36089195]; H3C4 (IntAct/BioGRID) [PMID 29568061, 36089195]; H3C6 (IntAct/BioGRID) [PMID 29568061, 36089195]; H3C7 (IntAct/BioGRID) [PMID 29568061, 36089195]; H3C8 (IntAct/BioGRID) [PMID 29568061, 36089195]; H4C1 (BioGRID) [PMID 30804502]; H4C11 (BioGRID) [PMID 30804502]; H4C12 (BioGRID) [PMID 30804502]; H4C13 (BioGRID) [PMID 30804502]; H4C14 (BioGRID) [PMID 30804502]; H4C15 (BioGRID) [PMID 30804502]; H4C16 (BioGRID) [PMID 30804502]; H4C2 (BioGRID) [PMID 30804502]; H4C3 (BioGRID) [PMID 30804502]; H4C4 (BioGRID) [PMID 30804502]; H4C5 (BioGRID) [PMID 30804502]; H4C6 (BioGRID) [PMID 30804502]; H4C8 (BioGRID) [PMID 30804502]; H4C9 (BioGRID) [PMID 30804502]; HDAC1 (IntAct/BioGRID) [PMID 22325352, 27705803, 28514442, 33961781]; HDAC2 (IntAct/BioGRID) [PMID 27705803, 28514442, 33961781]; HSD17B14 (BioGRID) [PMID 33961781]; HSP90AA1 (BioGRID) [PMID 22939624]; HSP90AB1 (IntAct) [PMID 22939624]; HSPA1A (DIP) [PMID 20543829].
PCGF6 interacts with HSPA1B (DIP) [PMID 20543829]; HSPA5 (DIP) [PMID 20543829]; HSPB2 (BioGRID) [PMID 33961781]; IFI16 (BioGRID) [PMID 31665637]; IGF2BP1 (DIP) [PMID 20543829]; KANSL1 (BioGRID) [PMID 24981860]; KANSL2 (BioGRID) [PMID 24981860]; KANSL3 (BioGRID) [PMID 24981860]; KDM2B (BioGRID) [PMID 24981860]; KDM5D (BioGRID/HPRD) [PMID 17320162]; KLF12 (IntAct/BioGRID) [PMID 35140242]; KLF16 (IntAct/BioGRID) [PMID 35140242]; KLF3 (IntAct/BioGRID) [PMID 35140242]; KLF8 (IntAct/BioGRID) [PMID 35140242]; L3MBTL2 (IntAct/BioGRID) [PMID 21596310, 22325352, 24981860, 27705803, 28514442, 33961781]; LATS1 (BioGRID) [PMID 35941108]; LHX3 (IntAct/BioGRID) [PMID 35140242]; LRIF1 (BioGRID) [PMID 24981860]; LURAP1 (BioGRID) [PMID 33961781]; MAGEA1 (BioGRID) [PMID 25590999]; MAGEC2 (BioGRID) [PMID 25590999]; MAGEE2 (BioGRID) [PMID 25590999]; MAGEL2 (BioGRID) [PMID 25590999]; MAX (IntAct/BioGRID) [PMID 20946988, 22325352, 24981860, 25609649, 27705803, 29028833 and 1 more]; MCC (BioGRID) [PMID 33961781].
PCGF6 interacts with MGA (IntAct/BioGRID) [PMID 22325352, 24981860, 26186194, 27705803, 28514442, 33961781]; MIB1 (BioGRID) [PMID 31462741]; MIER2 (IntAct/BioGRID) [PMID 26186194, 28514442, 33961781]; MIS12 (BioGRID) [PMID 24981860]; MOV10 (DIP) [PMID 20543829]; MSANTD2 (BioGRID) [PMID 26186194]; MXD1 (BioGRID) [PMID 29028833]; MYB (IntAct/BioGRID) [PMID 35140242]; MYC (IntAct/BioGRID) [PMID 29467282, 30415952, 35140242, 35933409]; NCAPH2 (BioGRID) [PMID 33961781]; NHLH1 (IntAct/BioGRID) [PMID 35140242]; NSL1 (BioGRID) [PMID 24981860]; OGT (BioGRID) [PMID 32994395]; PAX6 (IntAct/BioGRID) [PMID 35140242]; PCGF1 (BioGRID) [PMID 24981860]; PCGF2 (DIP/BioGRID) [PMID 20543829, 24981860]; PCGF3 (DIP/BioGRID) [PMID 24981860, 25519132]; PCGF5 (DIP/BioGRID) [PMID 24981860, 25519132]; PEX10 (IntAct/BioGRID) [PMID 22493164]; PHC1 (BioGRID) [PMID 24981860]; PHC2 (DIP/BioGRID) [PMID 20543829, 24981860]; PHC3 (BioGRID) [PMID 24981860]; PIPSL (BioGRID) [PMID 33961781]; PKHD1L1 (DIP) [PMID 20543829]; PMF1 (BioGRID) [PMID 24981860].
PCGF6 interacts with PNMA1 (IntAct/BioGRID) [PMID 21516116]; POGZ (BioGRID) [PMID 24981860]; PRKAB1 (IntAct) [PMID 17353931]; PRR20A (BioGRID) [PMID 33961781]; PRR20B (BioGRID) [PMID 33961781]; PRR20C (BioGRID) [PMID 33961781]; PRR20D (BioGRID) [PMID 33961781]; PRR20E (BioGRID) [PMID 33961781]; PSME3 (IntAct/BioGRID) [PMID 26186194, 28514442, 33961781]; QKI (BioGRID) [PMID 33961781]; RAD18 (IntAct/BioGRID) [PMID 22493164]; RB1 (BioGRID) [PMID 24981860]; RBM14 (DIP) [PMID 25519132]; RERE (DIP/BioGRID) [PMID 24981860, 25519132]; RICTOR (BioGRID) [PMID 26186194]; RING1 (IntAct/DIP/BioGRID) [PMID 12167161, 20543829, 22325352, 22493164, 24981860, 25519132 and 4 more]; RNF2 (IntAct/DIP/BioGRID/HPRD) [PMID 12167161, 12183370, 20543829, 21596310, 22325352, 22493164 and 8 more]; RPP38 (BioGRID) [PMID 26186194]; RYBP (IntAct/DIP/BioGRID) [PMID 22325352, 24981860, 25519132, 26186194, 27705803, 28514442 and 2 more]; SKP1 (BioGRID) [PMID 24981860]; SS18L1 (IntAct/BioGRID) [PMID 20211142]; STAU1 (BioGRID) [PMID 36232890]; TCP1 (IntAct/BioGRID) [PMID 27705803]; TFDP1 (IntAct/BioGRID) [PMID 22325352, 24981860, 27705803, 28514442, 33961781]; TFDP2 (IntAct/BioGRID) [PMID 24981860, 27705803, 28514442, 33961781].
PCGF6 interacts with TIMM13 (IntAct/BioGRID) [PMID 27705803]; TIMM8A (IntAct/BioGRID) [PMID 27705803]; TIPARP (BioGRID) [PMID 35439318]; TLE3 (DIP) [PMID 25519132]; TRIM14 (BioGRID) [PMID 29053956]; TRIM25 (BioGRID) [PMID 29117863]; TRIM28 (IntAct/BioGRID) [PMID 27705803]; TRIM52 (BioGRID) [PMID 33961781]; TRIM55 (BioGRID) [PMID 31391242]; TRIM63 (BioGRID) [PMID 31391242]; TULP3 (IntAct/BioGRID) [PMID 23414517]; UBE2D3 (BioGRID) [PMID 26151332]; UBE2U (IntAct/BioGRID) [PMID 19549727]; USP2 (BioGRID) [PMID 23105109]; USP21 (BioGRID) [PMID 23105109]; USP33 (IntAct/BioGRID) [PMID 28514442, 33961781]; USP53 (BioGRID) [PMID 35654790]; USP7 (IntAct/BioGRID) [PMID 28514442, 33961781]; WBP2NL (IntAct/BioGRID) [PMID 26186194, 28514442, 33961781]; WDR5 (IntAct/DIP/BioGRID) [PMID 22325352, 24981860, 25519132, 26186194, 27705803, 28514442 and 1 more]; WDR76 (BioGRID) [PMID 26186194]; YAF2 (IntAct/DIP/BioGRID) [PMID 22325352, 24981860, 25519132, 27705803, 28514442, 33961781]; YY1 (IntAct/BioGRID) [PMID 35140242]; ZBTB33 (BioGRID) [PMID 26186194]; ZKSCAN1 (BioGRID) [PMID 26186194].
PCGF6 interacts with ZMYM2 (BioGRID) [PMID 32891193]; ZNF526 (IntAct/BioGRID) [PMID 26496610]; ZNF608 (DIP) [PMID 25519132]; ZNF609 (DIP) [PMID 25519132]; ZNF644 (IntAct/BioGRID) [PMID 28514442, 33961781].
PCGF6 is in a complex with E2F6 (CORUM) [PMID 12004135]; EHMT1 (CORUM) [PMID 12004135]; EHMT2 (CORUM) [PMID 12004135]; GJB3 (CORUM) [PMID 12004135]; L3MBTL2 (CORUM) [PMID 12004135]; MAX (CORUM) [PMID 12004135]; MGA (CORUM) [PMID 12004135]; RING1 (CORUM) [PMID 12004135]; RNF2 (CORUM) [PMID 12004135]; TFDP1 (CORUM) [PMID 12004135]; YAF2 (CORUM) [PMID 12004135].